Organism: Bos taurus
Source: Gene Ontology annotations
Aspect: biological process
Evidence codes: IBA biological aspect of ancestor; IEA electronic annotation; ISS sequence or structural similarity

Genes annotated directly (4):
- MT2A (metallothionein 2A): involved in, IBA; IEA
- DAXX (death domain associated protein): involved in, IEA
- SUMO1 (small ubiquitin like modifier 1): involved in, ISS
- HSF1 (heat shock transcription factor 1): involved in, ISS

Genes annotated directly: involved in, IBA (7):
LOC101907769 LOC613358 MT1A MT3 MTNR1A P55942 P55943

Further genes annotated to more specific terms (2):
- SLC11A1 (solute carrier family 11 member 1)
- SLC39A8 (solute carrier family 39 member 8)

GO term: cellular response to cadmium ion
Any process that results in a change in state or activity of a cell (in terms of movement, secretion, enzyme production, gene expression, etc.) as a result of a cadmium (Cd) ion stimulus.
Identifier: GO:0071276
Synonyms: cellular response to cadmium
Parent terms: is a response to cadmium ion; is a cellular response to metal ion
Child terms with annotated genes: cellular detoxification of cadmium ion (2)
